# Chronic Gastritis

Organism: Homo sapiens
Source: Harmonizome dataset DisGeNET Gene-Disease Associations
Set type: disease
Association: gene-disease associations curated from genetic association studies
Measurement: genetic association by data aggregation from genome-wide association and other genetic association studies

Genes (102):
ABCB1 ABCB6 ANXA1 BCL2 CCL5 CD44 CDKN2A CDX1 CDX2 CHST2 CTNNB1 CXCL8 CYP2C19 CYP2E1 DCC DCTN6 EGF FAS FTL GABPA GAL GATA4 GKN1 GSTM1 GSTP1
GSTT1 HSPA4 IFI27 IFNGR1 IGH IL10 IL17A IL18 IL1A IL1B IL1RN IL22 IL23A IL6 IREB2 IRX1 KIF2A LGALS1 LGALS9 LMLN LTA MADCAM1 MALT1 MBL2 MDM2
MGMT MIF MLH1 MSMB MST1 MSX2 MT-CO2 MUC1 NFE2L2 NOS2 NOTCH1 POMC POU2F1 PSMD9 PTEN PTGS2 RAG2 RALA RASSF1 REM1 RUNX3 S100A8 SELL SKP2 SLC22A1
SLC39A11 TBC1D9 TERT TFF1 TFF2 TFRC TGFB1 THBS1 TICAM2 TIMP3 TLR10 TLR2 TLR4 TLR9 TMED7 TMED7-TICAM2 TMPRSS13 TNF TNFSF13B TP53 TP53AIP1 TRIM31 WNT2 XRCC1 XRCC3
ZNF148 ZNRD2

Link: https://www.disgenet.org/browser/0/1/0/C0085695
